DG(18:4(6Z,9Z,12Z,15Z)/20:3(8Z,11Z,14Z)/0:0)
Homo sapiens, Harmonizome dataset HMDB Metabolites of Enzymes

Link: http://www.hmdb.ca/metabolites/HMDB07343
Set type: metabolite
Association: protein-metabolite associations by manual literature curation
Measurement: association by literature curation

Genes (120):
AGK, AKAP13, ARAF, ARHGAP29, ARHGAP45, ARHGEF2, ARHGEF28, AWAT1, AWAT2, BRAF, CDC42BPA, CDC42BPB, CDC42BPG, CDIPT, CDS1, CDS2, CEL, CHN1, CHN2, CHPT1, CIT, DAGLA, DAGLB, DEF8, DGAT1,
DGAT2, DGAT2L6, DGKA, DGKB, DGKD, DGKE, DGKG, DGKH, DGKI, DGKK, DGKQ, DGKZ, GAL3ST1, GMIP, KSR1, KSR2, LIPC, LIPE, LIPF, LIPG, LPL, MOGAT1, MOGAT2, MOGAT3, MYO9A,
MYO9B, PCYT1A, PDZD8, PGS1, PITPNM1, PLCB1, PLCB2, PLCB3, PLCB4, PLCD1, PLCD3, PLCD4, PLCE1, PLCG1, PLCG2, PLCH1, PLCH2, PLCZ1, PLEKHM1, PLEKHM1P1, PLEKHM3, PLPP1, PLPP2, PLPP3, PNLIP,
PNLIPRP1, PNLIPRP2, PNLIPRP3, PNPLA2, PNPLA3, PNPLA4, PRKCA, PRKCB, PRKCD, PRKCE, PRKCG, PRKCH, PRKCI, PRKCQ, PRKCZ, PRKD1, PRKD2, PRKD3, RACGAP1, RAF1, RAPGEF2, RASGRP1, RASGRP2, RASGRP3, RASGRP4,
RASSF1, RASSF5, ROCK1, ROCK2, SGMS1, SGMS2, SNTG1, STAC, STAC2, STAC3, TNS2, TRPC3, TRPC6, TRPC7, UNC13A, UNC13B, UNC13C, VAV1, VAV2, VAV3
